hoxd10
Homo sapiens, Harmonizome dataset GeneRIF Biological Term Annotations

homeobox D10. This gene is a member of the Abd-B homeobox family and encodes a protein with a homeobox DNA-binding domain. It is included in a cluster of homeobox D genes located on chromosome 2. The encoded nuclear protein functions as a sequence-specific transcription factor that is expressed in the developing limb buds and is involved in differentiation and limb development. Mutations in this gene have been associated with Wilm's tumor and congenital vertical talus (also known as "rocker-bottom foot" deformity or congenital convex pes valgus) and/or a foot deformity resembling that seen in Charcot-Marie-Tooth disease. [provided by RefSeq, Jul 2008] (NCBI Entrez Gene Database, 3236)

Set type: biological term
Association: gene-biological term associations from literature-supported statements describing functions of genes
Measurement: association by literature curation

Genes (10):
- AKT1 (AKT serine/threonine kinase 1)
- MIR7-1 (microRNA 7-1)
- HOXD10 (homeobox D10)
- RHOC (ras homolog family member C)
- PAK1 (p21 (RAC1) activated kinase 1)
- PLAUR (plasminogen activator, urokinase receptor)
- MIR10B (microRNA 10b)
- MMP14 (matrix metallopeptidase 14)
- TBX1 (T-box transcription factor 1)
- KLF4 (KLF transcription factor 4)
